Organism: Homo sapiens
Source: DisGeNET, all sources
Class: Pathologic Function

Score 0.3 or more (40):
- EDN1 (endothelin 1)
- NPPB (natriuretic peptide B)
- SLC6A4 (solute carrier family 6 member 4)
- ACVRL1 (activin A receptor like type 1)
- ALOX5 (arachidonate 5-lipoxygenase)
- CD40LG (CD40 ligand)
- EDNRB (endothelin receptor type B)
- HIF1A (hypoxia inducible factor 1 subunit alpha)
- KCNA5 (potassium voltage-gated channel subfamily A member 5)
- NFATC2 (nuclear factor of activated T cells 2)
- NOS3 (nitric oxide synthase 3)
- CCL2 (C-C motif chemokine ligand 2)
- BMPR2 (bone morphogenetic protein receptor type 2)
- ACE (angiotensin I converting enzyme)
- TGFA (transforming growth factor alpha)
- ABCA3 (ATP binding cassette subfamily A member 3)
- ARG2 (arginase 2)
- ATP7A (ATPase copper transporting alpha)
- CA9 (carbonic anhydrase 9)
- CALCA (calcitonin related polypeptide alpha)
- SLC31A1 (solute carrier family 31 member 1)
- FOXO1 (forkhead box O1)
- GBA1 (glucosylceramidase beta 1)
- GDF2 (growth differentiation factor 2)
- HTR2B (5-hydroxytryptamine receptor 2B)
- CXCL8 (C-X-C motif chemokine ligand 8)
- KCNK3 (potassium two pore domain channel subfamily K member 3)
- KCNMA1 (potassium calcium-activated channel subfamily M alpha 1)
- LEPR (leptin receptor)
- LOX (lysyl oxidase)
- PRKG1 (protein kinase cGMP-dependent 1)
- CCL1 (C-C motif chemokine ligand 1)
- SOD2 (superoxide dismutase 2)
- TNF (tumor necrosis factor)
- TPH1 (tryptophan hydroxylase 1)
- FBLN5 (fibulin 5)
- BRD4 (bromodomain containing 4)
- CBLN2 (cerebellin 2 precursor)
- MIR204 (microRNA 204)
- EIF2AK4 (eukaryotic translation initiation factor 2 alpha kinase 4)

Score 0.1 to 0.3 (93):
NOS2 AGT ANGPT1 CCN2 TNC PTGS2 UTS2 ALAS1 ALOX5AP ANGPT2 BIRC5 RHOA ATP2A2 ATP5F1A ATP5PF BCL2 BCL2L1 BDKRB2 CASR CAV1 CD40 CDKN1A CDKN1B CLU COL1A1
COL4A1 CX3CR1 CYBA CYBB CYP1A1 ECE1 EDNRA EGR1 EPAS1 EPHX2 ESR2 FGF2 FGFR1 MTOR GATA4 GATA6 GJA1 PDIA3 HAS1 HAS2 HAS3 HDAC1 HK1 HMGB1 HMGCR
HMOX1 HYAL1 ID1 IL6 IL13 SMAD1 SMAD4 SMAD6 SMAD7 SMAD9 MMP1 MMP9 MYC NPPA SERPINE1 PDE3A PDGFA PDGFB PECAM1 SERPINA1 PTGIS RELA CX3CL1 SLC2A4 TAC1
TACR2 TACR1 TERT TGFBR1 TGFBR2 VCAM1 VIP PDE5A HYAL2 HDAC5 NAMPT RAMP2 CYSLTR1 ACKR5 SMPD3 MFN1 HIF3A CAVIN1

Score below 0.1, mostly text-mined (23):
PPARG, BMP2, ADM, APOE, ARG1, BMP7, BMPR1B, F2, F3, FGA, HLA-A, JUN, SELP, TRPC3, TRPC4, TRPC6, VEGFA, VWF, PLA2G7, ARHGEF6, GREM1, NOX4, UTS2B

Disease: Pulmonary Hypertension
UMLS: C0020542
